Organism: Homo sapiens
Source: Enrichr library Enrichr Submissions TF-Gene Coocurrence
Set type: genes that most often occur with a transcription factor in gene lists submitted by users
Resource: http://amp.pharm.mssm.edu/Enrichr

Genes (299):
VCAN, CDKN1A, DHRS3, NDRG1, PLXNA2, CACNA1A, CKB, HPGD, DDIT4, ADM, BHLHE40, WNT9A, NR1D1, GPRC5A, KRT18, SPHK1, ACOT7, LPAR3, PHLDA2, NTN1, LAMC2, LCN2, FADS1, DSP, CYP21A2,
EPS8L2, MDGA1, FGFR3, FANCA, ADGRG1, S100A2, ARL4C, ERRFI1, FBXO32, SOX9, COL5A1, MAFF, LGALS12, LGALS3, SGK1, EPHA2, MLF2, WNT4, COLEC11, RUNX1, HSPG2, PGF, CYFIP2, KLF5, SFN,
SERPINE1, S100A14, UNC5B, CCND1, KRT19, EPN3, CRABP2, C1QTNF1, TUBB3, MRTFA, SLC6A2, EGR1, TGFBI, TSPAN1, TGM2, PMEPA1, GJB3, STC2, CRLF1, TNFSF10, MSX2, FSCN1, GADD45A, HBEGF, PTGS2,
SEMA3B, MAL2, ITGB4, LAMB3, KRT8, PLK3, TFCP2L1, RRAD, GADD45B, KRT17, SLC2A1, NAV2, SMIM29, MYC, PRNP, JAG1, CDKN1C, ST6GALNAC2, PXDN, LTBP2, UBE2T, BCL11A, COL1A1, CPA4, DKK1,
NEURL1, PTGES, ABCA1, CXCL10, BCL11B, BMP7, PTHLH, PCDH1, ALDH1A3, IRF6, FOXA1, UPP1, VSIG2, SDC4, ATF3, TMEM45B, ESRP1, NT5E, EGFR, EHF, DUSP4, PTP4A3, PLK2, FBXO2, GDF15,
IER5, ELF3, LAMP3, RGS16, SERINC2, HSPA4L, SHISA2, CITED4, TRAF3, LAMA3, MT2A, TGFB2, GRHL3, CCN1, EGR2, RHOU, CPM, FGFR1, MAFB, CRISPLD2, HECA, HR, LIPG, KRT80, E2F2,
CCND2, RAP1GAP, TM4SF1, FOSL1, CEMIP, SDC1, FOS, AHNAK, LIF, PLAU, CA2, NUPR1, NPPC, PRG2, PDGFB, CLDN4, TNS4, KIAA1217, NGFR, FOXQ1, NR4A1, CD44, CLU, BIRC5, NFIA,
CORO2A, ESPN, COL17A1, MELTF, TGFA, AURKB, PITX1, IER3, TNFRSF25, ABTB3, MLPH, CHEK2, MEGF6, EPPK1, OVOL1, DLC1, CHST3, DDR2, KRT7, CRYBG2, PRKCSH, CELSR1, IGF2, CYP1A1, AREG,
SERPINB5, NECTIN1, HOOK1, LRIG1, KLF4, TFAP2A, JUNB, SLC7A11, FXYD3, AHNAK2, PRDM1, CSTB, SOCS3, GJB2, CHD6, SLPI, FST, KCNMA1, EFNB2, TSKU, FOSB, DPYSL2, SLC7A5, DUSP1, SULF2,
SHANK2, EFNA2, CEBPD, IGFBP6, FZD9, IGFBP3, FGFBP1, ARC, GALNT6, S100A9, PPARG, F3, ISG15, EPAS1, ID3, DLGAP5, CCN2, HHAT, ABLIM3, CXCR4, NPAS2, SYTL1, GATA3, FN1, SERPINB2,
MSX1, ANK1, DUSP5, CDKN3, GPNMB, TCEA3, CAMK2N1, AKAP12, AQP3, LOXL2, ACTA2, RRM2, NECTIN4, FOSL2, FHL2, PHLDA3, LGALSL, BTG2, TRIM29, PMAIP1, HMOX1, SERPINB8, PKP1, KCNN4, NCOA3,
LPAR1, ABCC3, PAEP, CYP1B1, SPSB1, PTPRU, THBS1, CA12, CDKN2B, ASS1, NEURL1B, ZMAT3, CDH1, HES1, IRS2, HOOK2, VGF, TINAGL1, PPP1R1B, JUN, KLF2, WNT7B, CASZ1, TACSTD2

Gene list: HES2
